Organism: Homo sapiens
Source: Harmonizome dataset GeneRIF Biological Term Annotations
Set type: biological term
Association: gene-biological term associations from literature-supported statements describing functions of genes
Measurement: association by literature curation

Genes (474):
HK1 ADAM9 ATOH7 TSPO ARMS2 SOD2 PPARG ADORA3 TULP1 ICAM1 GCNT1 F5 RBP1 APLNR TSPAN12 TSC1 CRX IFNB1 SNCG CYP11A1 OPTC RD3 LOX PDZD7 CNGA3
TYR CCR2 SQSTM1 FLT1 SHH CORT TSC2 MIP FBLN2 MFN2 CXCR4 CHRDL1 C1QTNF5 TENT5A FYN GSS RAI14 IL10RA SAMD7 LOXL1 ADRB3 MCOLN1 TF HMX1 ABCC6
IL33 CSNK2A1 CCL2 SIGMAR1 PRPF31 LPA CD59 CREB3L1 TRPM1 IMPG1 ADIPOR1 HPSE TXNIP ATXN7 SRPK1 GUCA1B ADM CST3 SAG VEGFC NCK2 PTEN ABCC3 FOXM1 DICER1
PARK7 ROCK1 PITPNM1 MYD88 ITM2B FOXO3 COL2A1 BHLHE23 MTOR PPARA BOC PRDX3 MFRP TBK1 RANBP2 GRM6 ELN PHLPP1 CYP2C8 ST3GAL5 ADCYAP1 CASP3 ABCC5 CFTR MAPK1
NOS2 SUCNR1 CDHR1 PTX3 BTC TNFRSF9 SIX6 ATF6 GPR143 RP1L1 BDKRB1 C5AR1 ENO1 TMSB4X TYRP1 MYRIP RPE65 HGF MERTK RAB27A PON1 IGFBP3 SOD1 MAPT DSCAML1
IMPDH1 CXCL8 NF2 SLC5A6 GDNF SERPINE1 PDPN ANOS1 HSP90AA1 RGR PHLPP2 FRMD7 NAA15 BRAF RB1 SNAI1 KDR ATP5PF EGFR SEPTIN8 OTX2 PLA2G6 SERPINF1 HSP90AB1 HADHA
CDAN1 CLN3 MEF2C CHRM1 EPO EDN1 PJVK MMP2 SFRP1 IFNG ADORA1 COL1A1 FSCN2 HTR2A CRABP2 ITGB8 SPARC SEMA3A PPARD ADRB2 PTPRB PDE6A STC1 NPHP1 EFNB2
MAGI2 CYP2C9 IL10 DCT RAC1 GLP1R LCA5 OPA1 GFAP MT-TS2 CXCL12 PPP1R2 PADI2 IGF1 GJA1 ABCA4 ABCC4 CHM RLBP1 NDP ADD1 KRIT1 CFH APP FZD4
AIFM1 IQCB1 HMOX1 IGFBP7 ATM PRPH2 ADAMTS18 LGALS1 ITGA5 SLC39A2 RTN4R AGTR2 VIP SIRT1 MMP9 IRS1 TLR4 PRPF3 DYNC2H1 GH1 TUB JUN NTRK2 FABP5 PHB1
ADRB1 CRYAA MSN CLU RHOA RDH11 SUFU NGF DRD2 ITGA9 CABP4 GHSR AHI1 DMD ANGPT2 PROZ KCNV2 NPY1R RDH8 EFEMP1 SEPTIN5 PIGF ACE CYP27A1 PITPNM3
ZNF674 LINC00575 RIPK3 MDM4 ABCB1 MT-TL1 NMNAT1 PTGS2 GBA1 PRKAA1 CNGB3 TNFRSF12A NRP1 MAP2K1 PCDH15 TGFB1 CACNA1F NTRK1 EPHA6 GHRL CLRN1 VHL GUCA1A NGB BEST1
PARP1 PDGFRA BCO2 NUDT1 AKAP12 RDH12 IL6R HSPA5 CDC14B SLC19A2 IL17RA DSCAM PLD2 USH2A PIK3CG IMPG2 MYO7A TIMP2 AQP3 MYCN TRPV6 PLAU ADGRV1 MMP7 ILK
VSX2 EPAS1 JAK2 CKB HMGB1 NOTCH1 TGFB2 AGL TH CNTF ARR3 RPGR ITGA6 LTBP1 LRAT CYP4V2 PPP2CA YES1 IL6 BDKRB2 SACS THBS1 GRK1 ADIPOQ MIR23A
APC CNR2 GAS6 CD46 TTLL5 PLD1 BCL2L1 NXNL1 TEK CD36 ADIPOR2 PPARGC1A GUCY2D WARS1 IGF1R CA2 PRNP SPG11 MAPK8 VEGFA XBP1 ARF6 SEMA4A ORAI1 P2RX7
PRKAA2 RRH ROCK2 BPI GNB3 AKR1B10 ITGA2 CNOT3 CAPN5 CD44 TRPV5 AHR ENO2 OPN4 NFKB1 SOX9 CASP14 SGPP1 PGF TCF7L2 MIR155 ADORA2A ZEB2 USH1G RP2
NLRP3 CASP5 DNAJC3 KDM6B CYGB RHO ZNF385A SAXO6 RS1 NGFR VKORC1 TP53 PIK3CA CCR5 PRKCB IDO1 NFE2L2 CDC14A MIR93 TNFSF12 UBD EIF2AK3 CCM2 PTPN11 APLN
SLC45A2 NR2E3 HK2 RBP4 ATP6AP2 BBS1 AQP4 AIPL1 ARL6 PRPH SEPTIN11 FGFR1 ASCL1 RPGRIP1 FGFR2 TXN ABCC1 RIT2 VSX1 SLC16A1 CRB1 OPTN SPATA7 BMP4 SRC
CERKL RBP3 MITF CNR1 PAX6 FCGRT IGFBP5 SLC7A14 POU4F2 SOD3 PRKCG TIMP3 TGFBR2 CLDN5 TIMP1 ARRB1 STIM1 SOX2 MIR9-1 SCD CX3CR1 PLA2G4A BCO1 DACH1 HIF1A
IL1B RPGRIP1L SLC39A4 KL CEP290 MAPK14 SLC7A1 AQP1 HSPB1 PDCD10 THBD IFT140 CFB NOS3 FAM161A OCA2 NUTF2 ZIC2 CRP ZNF513 MTHFR CRB2 OTX1 MTTP

Gene set: retinal
An enal that consists of 3,7-dimethyl-9-nona-2,4,6,8-tetraenal (double bond geometry unspecified) carrying a 2,6,6-trimethylcyclohex-1-en-1-yl group at the 9-position. (Chemical Entities of Biological Interest Ontology, CHEBI_15035)
